Organism: Homo sapiens
Source: Harmonizome dataset HPO Gene-Disease Associations
Set type: phenotype
Association: gene-phenotype associations by mapping disease genes to disease phenotypes
Measurement: association by data aggregation

Genes (74):
CYP19A1 BMP15 HFE HARS2 SRY EIF2B4 NIPBL SPRY4 SEMA3A FOXL2 FGFR1 BMPR1B AR STAG3 FLRT3 TRMT10A PROK2 CTDP1 NSMF SMC1A RET WNT7A EIF2B5 EIF2B3 RAD21
LARS2 CLPP EIF2B1 DUSP6 IL17RD CHD7 POF1B CYP17A1 HSD17B4 PPARG SMC3 HFM1 ITGA8 FGF17 PPP1R3A KISS1R PCSK1 WDR11 FSHB FSHR FMR1 WRN POLG NDN EIF2B2
LMNA WT1 FGF8 NR5A1 PAPSS2 PROKR2 NIN HS6ST1 SOX10 SNRPN ESR1 WNT4 DHH ANTXR1 PAX2 HESX1 HDAC8 PSMC3IP FEZF1 ANOS1 TAC3 TACR3 LHX4 GNRHR

Gene set: amenorrhea
Link: http://compbio.charite.de/hpoweb/showterm?id=HP:0000141
